Kinase: CLK2 (CDC like kinase 2)
Species: Homo sapiens
Database: KEA3, Cheng.KSIN library
Content: kinase-substrate interactions compiled by Cheng and colleagues

Substrates (64):
BAD, MIS18BP1, ZIC4, HLCS, SMNDC1, TBX20, FEV, CAMKK1, ZNF784, ZMYM3, MDFI, MDM4, MBNL3, RBM12, SMPX, RUVBL2, ZFP36, TOX, GTF2IRD2, YWHAH, PPP5C, PPP1R13L, PTPN1, ZNF32, EIF4A3,
HSFX1, U2AF1, CSDC2, PRDM10, PPP1R8, MTA1, PHB2, ZNF280D, MDM2, SUB1, FHL2, EIF2B5, KHDRBS1, PSMC3, BCL3, TRIM28, SRSF2, POLR1C, SMAD4, PRKACA, ZNF606, XPO1, ZEB2, MATR3, URI1,
ZYX, EBF4, OTUD7B, SAFB2, RPA1, EGFR, XPA, ARID3A, DDX39A, GPBP1L1, CEP250, NCBP2, NFATC4, NOL7
